GO term: 5'-flap endonuclease activity
Species: Arabidopsis thaliana
Database: Gene Ontology annotations
Description: Catalysis of the cleavage of a 5' flap structure in DNA, but not other DNA structures; processes the 5' ends of Okazaki fragments in lagging strand DNA synthesis.
Identifier: GO:0017108
Synonyms: 5' flap endonuclease activity
Parent terms: is a DNA endonuclease activity, producing 5'-phosphomonoesters; is a flap endonuclease activity
Aspect: molecular function
Evidence codes: IBA biological aspect of ancestor; IDA direct assay; IEA electronic annotation; IMP mutant phenotype

Genes annotated directly (7):
- AT3G52050 (5'-3' exonuclease family protein): enables, IEA
- AT3G48900 (single-stranded DNA endonuclease family protein): enables, IDA PMID:25037209; IBA
- AT5G26680 (5'-3' exonuclease family protein): enables, IBA; IEA
- ERCC1 (nucleotide repair protein): enables, IMP PMID:15255863
- AT1G01880 (5'-3' exonuclease family protein): enables, IDA PMID:25037209; IBA
- AT2G30350 (Excinuclease ABC, C subunit, N-terminal): enables, IEA
- AT1G34380 (5'-3' exonuclease family protein): enables, IEA

Genes annotated directly: enables, IBA (4):
AT1G18090, AT1G29630, AT1G48360, emb2411
